# positive regulation of immunoglobulin mediated immune response

Organism: Rattus norvegicus
Source: Gene Ontology annotations
Aspect: biological process
Evidence codes: IBA biological aspect of ancestor; IEA electronic annotation; ISO sequence orthology

Any process that activates or increases the frequency, rate, or extent of an immunoglobulin mediated immune response.

Genes annotated directly (3):
- Cd226 (CD226 molecule): involved in, IBA; ISO
- Nectin2 (nectin cell adhesion molecule 2): involved in, ISO
- Tnfsf4 (TNF superfamily member 4): involved in, IEA; ISO

Further genes annotated to more specific terms (49):
- Atad5 (ATPase family, AAA domain containing 5)
- Btk (Bruton tyrosine kinase)
- C10h17orf99 (similar to human chromosome 17 open reading frame 99)
- C3 (complement C3)
- Cd28 (Cd28 molecule)
- Cd40 (CD40 molecule)
- Clcf1 (cardiotrophin-like cytokine factor 1)
- Exosc3 (exosome component 3)
- Exosc6 (exosome component 6)
- Fcer1a (Fc epsilon receptor Ia)
- Fcer1g (Fc epsilon receptor Ig)
- Fcer2 (Fc epsilon receptor II)
- Fcgr1a (Fc gamma receptor 1A)
- Fcgr2a (Fc gamma receptor 2A)
- Gimap5 (GTPase, IMAP family member 5)
- Hmces (5-hydroxymethylcytosine binding, ES cell specific)
- Hpx (hemopexin)
- Ifng (interferon gamma)
- Igg-2a (gamma-2a immunoglobulin heavy chain)
- Igh-6 (immunoglobulin heavy chain 6)
- Il2 (interleukin 2)
- Il4 (interleukin 4)
- Kmt5b (lysine methyltransferase 5B)
- Kmt5c (lysine methyltransferase 5C)
- LOC134481532 (low affinity immunoglobulin gamma Fc region receptor III)
- Lta (lymphotoxin alpha)
- Mad2l2 (mitotic arrest deficient 2 like 2)
- Mlh1 (mutL homolog 1)
- Msh2 (mutS homolog 2)
- Nod2 (nucleotide-binding oligomerization domain containing 2)
- Nsd2 (nuclear receptor binding SET domain protein 2)
- Pagr1 (Paxip1-associated glutamate-rich protein 1)
- Paxip1 (PAX interacting protein 1)
- Pms2 (PMS1 homolog 2, mismatch repair system component)
- Ptprc (protein tyrosine phosphatase, receptor type, C)
- Rif1 (replication timing regulatory factor 1)
- RT1-A2 (RT1 class Ia, locus A2)
- Shld1 (shieldin complex subunit 1)
- Shld2 (shieldin complex subunit 2)
- Shld3 (shieldin complex subunit 3)
- Stat6 (signal transducer and activator of transcription 6)
- Tbx21 (T-box transcription factor 21)
- Tfrc (transferrin receptor)
- Tgfb1 (transforming growth factor, beta 1)
- Tnf (tumor necrosis factor)
- Tnfsf13 (TNF superfamily member 13)
- Tp53bp1 (tumor protein p53 binding protein 1)
- Trem2 (triggering receptor expressed on myeloid cells 2)
- Xcl1 (X-C motif chemokine ligand 1)

Identifier: GO:0002891
Synonyms: up regulation of immunoglobulin mediated immune response; up-regulation of immunoglobulin mediated immune response; upregulation of immunoglobulin mediated immune response
Parent terms: is a positive regulation of B cell mediated immunity; is a regulation of immunoglobulin mediated immune response
Regulates: positively regulates immunoglobulin mediated immune response
Child terms with annotated genes: positive regulation of type III hypersensitivity (5); positive regulation of type I hypersensitivity (7); positive regulation of type II hypersensitivity (8); positive regulation of humoral immune response mediated by circulating immunoglobulin (8); positive regulation of isotype switching (31); positive regulation of immunoglobulin production in mucosal tissue (2)
